Organism: Rattus norvegicus
Source: Rat Genome Database disease ontology annotations
Evidence codes: ISO sequence orthology

Genes annotated directly (1):
- Il27ra (interleukin 27 receptor subunit alpha): ISO from ClinVar; ISO from OMIM

Disease: Immunodeficiency 134 (Epstein-Barr virus-specific)
An autosomal recessive immunologic disorder characterized by the onset of severe EBV-related illnesses in early childhood or in the second decade of life, caused by homozygous or compound heterozygous mutation in the IL27RA gene on chromosome 19p13.
Identifier: DOID:9009404
Synonyms: IMD134
Parent terms: is a primary immunodeficiency disease
